# DCs, small intestine

Organism: Homo sapiens
Source: Human Reference Atlas ASCT+B tables
Organ: small intestine

Protein markers (3):
- ITGAX (integrin subunit alpha X)
- HLA-DR
- IL3RA (interleukin 3 receptor subunit alpha)

Located in: Lamina propria/Gut associated lymphoid tissue (GALT)
